Organism: Homo sapiens
Source: miEAA, miRTarBase mature

microRNAs (34):
hsa-miR-106a-5p, hsa-miR-106b-5p, hsa-miR-124-5p, hsa-miR-130a-3p, hsa-miR-130b-3p, hsa-miR-130b-5p, hsa-miR-17-5p, hsa-miR-18a-3p, hsa-miR-20a-5p, hsa-miR-20b-5p, hsa-miR-2117, hsa-miR-301a-3p, hsa-miR-301b-3p, hsa-miR-3609, hsa-miR-3666, hsa-miR-4273, hsa-miR-4295, hsa-miR-454-3p, hsa-miR-4696, hsa-miR-4753-3p, hsa-miR-4768-5p, hsa-miR-4796-3p, hsa-miR-519a-3p, hsa-miR-519b-3p, hsa-miR-519c-3p,
hsa-miR-519d-3p, hsa-miR-526b-3p, hsa-miR-548ah-5p, hsa-miR-6817-3p, hsa-miR-6833-3p, hsa-miR-6873-3p, hsa-miR-7110-3p, hsa-miR-7156-5p, hsa-miR-93-5p

microRNA set: USP32
